Organism: Homo sapiens
Source: Harmonizome dataset COMPARTMENTS Text-mining Protein Localization Evidence Scores
Set type: cellular component
Association: protein-cellular component associations from automated text-mining of biomedical literature
Measurement: association by text-mining

Genes (70):
CD5, CRNN, CD40, CD22, CD38, CD19, CD79A, CD27, IGH, FCER2, IL4, IGHV4-34, CD72, CD74, BCAP29, IGHV4-39, CD40LG, CD69, SPPL2A, IL27RA, NUB1, IL13, IGHV3-9, CD1E, LYZ,
PTPRC, EGR1, PREB, CD24, TLR9, TNFRSF13C, SIGLEC10, CD4, HLA-DQB3, HLA-DRB5, BCR, HLA-DRB4, MERTK, IGHV1-2, TFRC, MTDH, CR2, TNFSF13B, CSF3, CD9, SELL, SLURP1, ITGAL, BCAP31, CCND1,
THY1, TRAC, GPR176, ITGAE, TMEM11, CD79B, CD1C, CFP, SPAG9, ALPG, ALPL, ALPP, PHYH, TLR1, HM13, OAT, GCLC, IL5, B3GAT1, TRIM37

Gene set: igd b cell receptor complex
An IgD immunoglobulin complex that is present in the plasma membrane of B cells and is composed of two identical immunoglobulin heavy chains of the IgD isotype and two identical immunoglobulin light chains and a signaling subunit, a heterodimer of the Ig-alpha and Ig-beta proteins. (Gene Ontology, GO_0071740)
